# plant form

Organism: Homo sapiens
Source: Harmonizome dataset TISSUES Text-mining Tissue Protein Expression Evidence Scores
Set type: tissue
Association: protein-tissue associations from automated text-mining of biomedical literature
Measurement: association by text-mining

Genes (1653):
TPM1 GUSB MAPT PCK2 MGAM PCK1 TTN RAD51 DNAH8 KLK3 CAT GSN PFN4 ALB SOD2 NEB PFN2 PFN1 SEPTIN5 CALD1 FMN1 ALPP ALPG ALPL GFAP
DES DECR1 INS BFSP2 SPX TNNT2 FN1 GLUL CALM1 CALM2 CALM3 MDH1 ACP3 MDH2 HAO2 HAO1 GSR AFP PRODH PLAT SEPTIN7 BOLL NEFM APOLD1 KRT7
F2 PHF1 NEFH CD4 NANOG PCNA AGPS GLDC VCL POTEI ENO2 AMACR TGFB1 MYLK SKAP2 ACT MYB RAD52 POTEF MYBPC2 PAPSS1 CD68 SP6 VIM CSN1S1
PPP3R1 GOT2 DNM2 ERBB2 CD34 MUC5B GOT1 BMP2 ACTG2 FTL FTH1 MYBPC3 KRT8 ACTG1 ESR1 LYZ IDH2 ALDH18A1 LOX TP53 PGR CALCA MAP2 GLB1 TNNI3
MMP9 FSCN1 MYO5A MRS2 LRBA TNF NOTCH1 MAP4 GSTA4 NDUFB8 TUBA1A ACTA2 GSTA2 GSTA3 SYP GSTA1 FGF2 GAST SST ATP4A IL1B ADH1A MANBA LSM4 ATP12A
TMOD4 TMOD1 NES ACTB PLS1 PIF1 MYL12A KRT18 SMUG1 EGFR TRIM37 APOE MMP2 IGF1 KRT5 GAPDH CD79A ICAM1 BMP4 PAOX MBP PKM APP TSPO F8
NGF GCG TAC1 VEGFA ATN1 PYGL KRT81 PYGB GGT1 PYGM ACTA1 UGP2 CDH1 KIN MNX1 KRT20 ACE G6PD PTH RNASEH2A DSP KRT86 PFKM TPM2 TF
CASP3 HMOX1 CHGA NOC2L FSCN2 KRT14 FSCN3 CBS LAP3 RICTOR MYOM2 VASP YWHAQ LARS1 TH ME1 TYR HSPA4 ITGA2 DNTT HBA2 AIF1 TG LRP5 CD44
ATP11A CARMIL1 FLG TPR PPA1 NAA15 TNC DNAJC22 FBP1 SYNM DIAPH3 POU5F1 WAS ACHE KRT19 SDSL PPAN HBA1 IL6 CDX2 TARS1 EDA HPGDS ASNS MATK
AQP4 PIWIL1 CHMP4B CHMP4A SLK PKLR NPY CRP DCN LAMB3 PTGDR NCAM1 CS GATA6 PTGS2 IRF6 KLK15 NEBL COL17A1 IFITM5 BFSP1 COL18A1 RBBP9 DAZL TERF1
FUS INA MPG PABPN1 KDELR1 FGF1 SEPTIN6 TMSB4X ETFA CRYAB VWF AXIN2 BGLAP TPM3 AOX1 NFYB MND1 HK1 COL7A1 OCLN POMC PPY PDPN MUC16 PHF6
TXN FUT4 TJP1 KRT6A VCAM1 GPX4 NPS ME3 KRT1 GPX5 AKT1 BCHE GPX1 RANBP2 HMGA1 TTR BMP7 GGT2P ACRV1 CDK5 KRAS YME1L1 FOS HFE MB
CCL2 DBH RBFOX3 CDC42 IVD ZNF135 NID1 SEPTIN9 PSEN1 ME2 TIMP1 EEF1A1 HRAS TGM1 GAN F3 DMC1 INF2 NRAS MPO ABI3 AR FLNA MUC1 PTPRM
ODC1 MSH6 SPP1 VPS4A IDH1 PRNP GSK3B DCTN1 GJB6 ACTR2 SEPTIN11 BRCA2 MMP12 CTTN SP9 KNG1 TCHH NLRX1 FGF4 PGK1 MMP7 PRDM14 PPP1R12A SPEG TPI1
BDNF CDKN2A ACAN GPC3 NDUFAB1 CDH23 DET1 SRMS HSP90AA1 HSPD1 CXCL12 KLF4 IVL PMP22 PTPA SOX2 UGDH NADK BBOX1 ALK ACO1 MPZ MOG DMD ACSL1
DNASE1 ACO2 CA2 RPS16 TMOD3 CTSA BBX CFTR ADH5 VIP PGD B3GAT1 SOX9 NCKAP1 POU5F1B SCP2 OTX2 GGPS1 DDX4 LTF EMG1 TMPRSS2 PLG PCDH15 NOS3
COBL MMP1 STRA8 DCX LAMC2 ITM2B GPI LARP6 AOC3 MTR JUP GPR152 DCXR DGAT2L6 IGSF9 CYP2B6 SMAD2 STK10 DICER1 EFS REN NOG SHH F9 CFL2
CST7 NEXN FLT1 HLA-B PROM1 TAP1 MUSTN1 BAX SRC KRT10 FLNC SEPTIN12 CALB2 GATA4 CTPS1 PPP1R17 ZP1 MAP9 LAMB2 CILK1 IFNB1 LEP PGRMC1 NT5E EEF1A1P6
FOXH1 THY1 S100B MUC2 H3-7 MUC4 ARPP21 ALG11 ITGAM MYO6 CDIPT H3-3B H3-3A NUP214 MYH6 ENTPD4 LCMT2 ADH4 JUN MIB1 GJB1 CLDN5 EDN1 SERPINB6 GNRH1
GDNF FBLL1 CHMP3 MAP1B DDB1 ZP2 MMD MMP13 RDH11 MACF1 TWF2 G6PC1 SLC25A16 NUP153 DNMT3B SEPTIN2 PHF12 SMAD4 LGALS3 USP9X NPEPPS PTPRC MUC6 CXCL10 ARPC2
KRT9 SNRK ZP4 TNNI1 LBR NPR1 CCM2 LGMN NTS DMAC2L LGALS1 CTSB PRRC2A CCK TNNT1 AMD1 DSG1 TNNT3 IL2 B2M FOXL2 OGT CDH2 IL1A GSTP1
LHPP NSA2 GJA1 MPI SERPINA4 RAB17 SEC24B FGF5 SALL4 CD6 SPINK1 CP PYCR1 ANK1 SHMT2 EPB41 ELN NUMA1 PDSS1 CTSD CTSC KLHL27 PTGS1 SRM INHA
BAIAP2 DPP4 ZFYVE1 PRKN SPARC TEF CASD1 HMGCR WNT10A PNMA2 TOP1 WT1 GAL MGAT4C PTGDS SLC26A2 PLD3 TP53INP1 MED25 NKX2-1 TP63 ESR2 BGN SLC25A1 RECQL5
PRSS1 MKI67 RUNX2 BTNL2 SCGB1A1 NPDC1 CAV1 CD163 ANLN SLC2A1 CCND1 IL10 TIMP2 LAX1 SRY UTRN BIN2 ADH1B EPGN POLI PER1 TLR4 PGP GLUD1 PIGY
OTC ABCB1 CCL3 ZBTB25 MEOX2 AMT TFRC CLPP PLAU ASL GLO1 CAMP AQP1 COL1A2 PDGFB RHO MTSS1 RNASE1 BMP8B LGALS4 FES NF1 MYOD1 RAD54B PPARGC1B
TRIOBP RAC3 GPT2 MCM8 GRP EDNRA CCL4 ATP5PO FGF7 RAC1 S100A9 SAMHD1 SFTPB CHMP2A CD99 PAPSS2 EZR SMARCA4 CHMP6 KRTAP4-3 ITGA4 PRTN3 DDX19B GAP43 MMP14
FGFR2 MYBPC1 DSC1 HAMP FLII MYH9 MAST4 SHMT1 SERPINC1 MMP3 SLC25A3 SNCB GLA KITLG FASLG TEKT2 CLEC2A CXCL9 CTNNB1 HIF1A SELP GREM2 CST3 GDAP1 MAVS
CX3CR1 CXCL2 LMNA AGXT SEPTIN3 CASP8 POR STAT3 SDC2 PSMC3IP TPM4 LATS1 RGPD3 COCH WRNIP1 SEBOX PPP3R2 SMARCA2 BRCA1 MVB12A JMY NSL1 HAP1 MUC7 MGP
RB1 COL1A1 GLRX KRT16 TRO NBPF10 MPIG6B CXCR3 KIR2DL3 TUBB MYL2 GSTM1 PXN WFDC13 AGO1 ELF5 EOMES MYH11 CTSL MYO1B CHRM2 GNL1 NEDD8 CXCL1 FDFT1
CA4 GC KMT2A RPIA LEFTY2 FDPS GOLPH3 GUCY2C CAPN1 NME2 SELE UXS1 MYOT CARD17P PHLPP1 WDR1 PRF1 FBN1 DNMT3L MYO1A TNNI2 NCR3 MYO10 ARAF DPPA3
PTEN SERPINB1 GFER CHAT XPOT SFTPD CALR TREH IGF2 CSNK2A1 HSPB8 VCAN PPARG CDH5 CLDN1 GLRA2 CDK1 LPCAT3 H4C3 H4C2 H4C1 H4C6 H4C5 H4C4 H4C12
H4C11 H4C9 H4C8 CYP20A1 H4C15 ALAD SOX17 H4C14 EIF3H ESPN MMUT H4C13 SPTBN1 H4C16 CLDN7 PIN1 SDS PPL GBA1 ZYX MYPN KBTBD13 VILL FGF8 PGF
TRIP12 ADGRL4 WHAMM IFNA1 PLVAP PRR9 MKS1 RNASE3 KRT15 PPIG FAM3B HACL2 XRCC4 HMGA2 EEF2 DAND5 CCR2 CLPB NGFR CHRD COMT NLRP2 FIGLA PTCH1 ELANE
FBL BLOC1S6 KDR DSG3 TFF3 ACAT1 SLC6A12 PIK3C2A ANKK1 PAX6 CYP4A22 H2AC20 EFNA5 H2AC18 H2AC19 PAH HPR GPT SLC6A16 HGS CA1 NLRC4 ZNF335 IGFBP3 KRT71
RIGI TRIP10 MITD1 ANXA2 WNT3A EPCAM CHRM3 FDXR DLL4 MON1A DEFB1 HSPA8 HBE1 OLIG2 PSAT1 PDYN GML PTOV1 TLR2 ACACB ALLC CCN2 CLEC2B SPTB PDGFRA
ISYNA1 PEG10 ZHX2 SLC6A13 SMARCA1 HLA-C FH MYOZ1 CXCL8 ENO1 WDR20 HMBS HELQ HTRA1 COPS2 CD82 MTERF1 FNTA TRPC4AP DLL1 SS18L1 RPS2 BRD1 KIR2DL1 S100A4
FABP9 BLVRA PARP1 DHPS COASY ITGA6 NUP133 NPTXR JMJD6 SDF2 NODAL ZMYM6 TBCCD1 OAT SP7 PIGG FGFR1 HSD3B1 TNFRSF1A CALU PRL POLR2A SCAMP3 HAND2 COL4A1
TCAP SAC3D1 PRB3 TTBK1 TGFB2 CD86 SFTPA1 ESAM CLU CCR5 TECR PRDX6 HAS1 MLX SLC6A9 MYBPH FBLN2 DNMT3A MLANA SORD CSF2 LDLR ADK CAND2 RUNX1T1
FST ASIC5 NRP1 RARA EXOC6B MBTPS2 CRYZ CRYGD PI3 AMH ZP3 TRPV1 RAP2B PPP1R14A RAB1B SUCLG2 THBD TMEM38B PLA2G1B NTF3 LMOD3 CA6 PNPT1 VPS72 LSR
SAR1A CCL20 OR10K1 HOPX ARG2 SLC6A5 DMBX1 OR4F29 ACKR1 ARF3 CELA3B SLC5A4 HMGB1 PGM1 ZNF346 SYCP3 ACTC1 GNAS JAG1 EPHB4 PROS1 GLS TFF2 LEFTY1 CFL1
EML4 PRR7 TADA3 SERPINE2 CA3 TLR3 DMTN MINK1 HDAC9 NBPF8 PTHLH ANGPT1 NFS1 KLHL2 MLN WIPF2 C6orf15 FURIN NUP98 LXN KRTAP6-1 NR3C1 SOST HLA-E TAF8
SNRNP40 LORICRIN MECOM SLC7A4 MMP8 XDH TBP EZH2 ANAPC13 GPANK1 GCK VEGFC NETO2 SOX3 TUBA1C UMPS MRPL27 LUM GDF5 BCL2 KRT85 GZMB KCNK6 FBN2 ADA
LYVE1 NDC1 UBE2S FA2H LMNB2 APOB GALE CANX SETD2 MTHFD1L KRIT1 MET RAB28 PPCS TUBA3D ERG PPBPP1 CD59 PTH1R KLF10 RDX CNTF MAFF CYP1A1 EMD
MYO1C CSH2 PSORS1C2 GLS2 CDSN SLC6A18 CRY1 HIF3A SDF4 CUTC MEFV SSR2 ABCG2 NHEJ1 FOXA2 ADM BACE1 MYLK3 SPAG1 CLEC3A GSTM2 CTU2 AQP5 SLC6A14 TRH
EIF5A CSH1 TGFBR2 MZT1 UROD PTGER4 BCL2L1 HSPA9 SLC12A3 RPL3 MSN CLEC17A GAD2 SEPTIN1 GH1 PER2 GALP HSF4 ANO1 MAPK14 KRT31 FSHR MAPK3 CXCR4 SERPINF2
TUBA3C MBTPS1 GANC TMSB15A OPA3 CHRFAM7A DGAT1 SFTPC CST4 TGFB3 PSMB4 SPTA1 SCN2A ZNF318 MTMR2 FRY PER3 ZKSCAN7 SEMA3A ENTPD8 SAG CALB1 ENTPD5 PARG ACSS2
PRDX5 RAB1A TAT MTOR SLC15A4 ENGASE DAG1 DHFR PHGDH ACAA1 SLC5A7 FHOD1 STPG1 SLC40A1 NOS2 ALYREF ERAS KRT74 DDA1 PGAM2 CIRBP BCS1L NT5C1B EFNB2 PIDD1
HARS2 RAC2 FECH TGM2 MAP4K5 SPTSSA CWC15 CLEC10A SLC6A17 NMU MAPRE1 HMOX2 SLAIN1 NDRG1 DSE SSR1 TXNL4B CORO1B HAGH CPQ HTN3 SLC49A4 RPS7 SRRM1 ITGB1
EXOC7 GLUD2 SLN RHOA KRT6B UNK RAD54L MN1 NME4 NME3 LIF PRDM1 OPRPN CTSS DEFB4A WDFY2 CSN2 RTN4 OOSP1 PRKAR1A RSPH6A RDM1 KRTAP5-5 LIM2 CNOT1
APEH CDT1 CX3CL1 LCK COL10A1 IDE CELA1 EPHA4 GBF1 PGAM1 TUB KRT17 SRPX2 IDI1 CRYGS HP MAT1A SETD1A GSS MORF4 SLC45A2 ACAT2 FOXM1 NF2 AGL
ARG1 EXO1 BPGM NDUFB11 CXCL5 RPS19 TNFSF13B SERPINA1 OPRM1 LSS SAA1 ACTN2 SOS2 GDF6 MME POLL SECISBP2 CNN1 BCKDHA MARS1 TSKU TIMM10B WDR53 FAAH MYOG
IL2RA PPP1R18 SRI CADM1 DKK1 ERH RORA MYH1 NEFL LDHC FTCD MLST8 FOLH1 MIOX DCD HEXD IL4 RGMB CRYBB3 EED IGKV1-17 VPS52 C5AR1 SELENBP1 AMELY
CACNA1B EXPH5 GCM2 PROX1 AURKB BSG CTRC XPNPEP1 UBA52 GANAB PPOX NCAN AQP3 MPV17 DST SLC6A20 AP1M2 EIF6 SLC25A17 NPPA EWSR1 ESRRB PCSK6 DCTN2 ATP6V0A2
LIG3 TKT BANF1 CDKN1A PTGES HBB DDC NBPF1 CA8 PRLR IARS1 KRT13 MRM1 IL1R1 ENTPD3 LALBA HGF FOXP3 KRT35 DSC3 SELL CHMP4C IGLL5 IFT122 ARFGAP2
POLK COL2A1 CYCS CASK DNAH10 PTMS OGA FMN2 SRRM2 UBE2H HPD YJU2B SNORA29 HMGB2 SAXO6 TEKT4 ASPDH TNS1 XPR1 PNP GLE1 IGF2R STAB2 SCN10A APRT
ANXA5 MYH2 AP2M1 CMA1 TCERG1 UBE2K FOXD3 GLYCTK POLR3H SERPINE1 MRC1 LGTN DDX47 MSH2 DHX9 TFAP2A PIWIL2 RPL22 NFYA ASMT UCHL3 SERPINA2 RSPH4A GPR162 ORM2
NUP62 IREB2 OTX1 CSNK2B HAND1 MARCHF7 SEPTIN14 ABCC3 IBSP PNLIP SQLE CYB5A IFNA2 TXLNG ANPEP PAX7 PEX7 PLEC H1-8 TIMP3 SEPTIN8 PYY PAX2 NME1-NME2 RBP1
AANAT ROCK1 ABRA SDHAF3 FGD1 ENTPD1 PPT2 CA9 ESCO2 AVP CYP2E1 TDP1 UBIAD1 UNC45B F5 RANGAP1 CD38 DNAJB1 HEXA MFAP2 CFAP74 ARHGDIA IGHV3-30 SIX2 H2BC26
HRC BCR H2BC18 MYD88 PMEL DNM1L H2BC9 CTU1 ADGRV1 H2BC5 PRSS3 CASP9 PCSK7 FLVCR2 INVS DSPP ALOX5 TBX3 DLK1 ACTR1A HMX1 PAICS AQP12B DBN1 CAPZB
H2BC1 AMELX RBM27 SDCBP CYP4A11 FRRS1 KRT73 MFGE8 TFCP2L1 MYL6 PVALB ANKRD11 SMAD7 EARS2 PRPF40B BTF3 BIRC5 ITGB4 DVL1 CPN1 EXTL3 ZFR CAPNS1 FHL1 CD5
MACROH2A1 EN1 CDK5R1 LMNB1 KRT2 UGT1A1 MATN1 PCLAF HSD11B2 STAG2 GCFC2 CLDN3 PROP1 OGDH HBD SPCS1 PRX DEFB113 TGFBI PSTPIP1 H2BC7 H2BC4 HSD17B1P1 MAN1B1 PAX3
SIX1 NR0B1 MAPK8 NMS HRH2 MLYCD EIF3M GSX1 EIF2AK3 MBD1 PRAMEF12 GHRL MED20 CR2 ABCA3 OXSM BCAN SELENOM ARHGAP8 SMO PELO RCC2 HCCS C3 MRPS7
HLA-G CA10 TNFRSF11A DMRTA1 PKP1 NLN MVK SUN1 KRT27 TYMS FBXL20 TPO UGT1A9 TMEM204 OPRK1 PIP ARHGEF1 ID1 REL THBS1 ZDHHC22 UBE2N SLIRP KHDRBS3 XPO1
DUSP11 WNT3 TFR2 SDC1 HNRNPDL OTUB1 C16orf82 TSC2 CD40 SSNA1 GLI1 PTPN3 TRAPPC9 SLC6A7 IFI30 ADAMTS5 PRB4 XRCC6 MFN2 KRTAP8-1 ATP8A1 ADSL PRC1 DHRS2 AHR
PDCD10 UGT1A7 IFITM3 PDP1 NDUFS7 FLCN MYOM1 SYN1 HHAT SPINT1 SERPINH1 KAT2B TRIAP1 IAPP SERPINB3 SCHIP1 NFKBIZ UGT1A10 H2AC14 H2AC7 UPRT ABCB4 OLR1 UGT1A8 UGT1A5
H2AC12 CYP4F22 OR10T2 ATAD2 H2AJ RPS3 EIF4E AFF2 UGT1A4 TERF2 MACROH2A2 MAGEE1 ELOVL5 SMOX SNX3 H2AC17 TEKT1 H2AB1 H2AB2 CLDN11 H2AZ2 TANC1 NFE2L2 KRT72 H2AC11
HERC2 MMP10 MAPK6
